Lontra longicaudis: curated Gene Ontology annotations
Source: UniProt-GOA
Evidence codes: ISS sequence or structural similarity

mitochondrial inner membrane (cellular component, GO:0005743)
- MT-CYB (Cytochrome b): located in, ISS
